Gene list: Epidermoid cyst (HP:0200040)
Species: Homo sapiens
Database: Enrichr library Human Phenotype Ontology
Set type: genes associated with a phenotype
Resource: http://www.human-phenotype-ontology.org/

Genes (9):
- CEP57 (centrosomal protein 57)
- APOB (apolipoprotein B)
- LPL (lipoprotein lipase)
- KRT17 (keratin 17)
- LDLR (low density lipoprotein receptor)
- EPHX2 (epoxide hydrolase 2)
- APC (APC regulator of Wnt signaling pathway)
- TTPA (alpha tocopherol transfer protein)
- CYP27A1 (cytochrome P450 family 27 subfamily A member 1)
